Organism: Drosophila melanogaster
Source: Gene Ontology annotations
Aspect: biological process
Evidence codes: IMP mutant phenotype

Genes annotated directly (4):
- Akt (Akt kinase): involved in, IMP PMID:21565616
- chico (chico): involved in, IMP PMID:21565616
- Lkb1 (Lkb1 kinase): involved in, IMP PMID:25996931
- Sik3 (Salt-inducible kinase 3): involved in, IMP PMID:21565616; IMP PMID:25996931

GO term: negative regulation of triglyceride catabolic process
Any process that decreases the frequency, rate, or extent of the chemical reactions and pathways resulting in the breakdown of triglyceride.
Identifier: GO:0010897
Synonyms: negative regulation of triacylglycerol catabolic process
Parent terms: is a regulation of triglyceride catabolic process; is a negative regulation of lipid catabolic process; is a negative regulation of triglyceride metabolic process
Regulates: negatively regulates triglyceride catabolic process
